Organism: Homo sapiens
Source: Harmonizome dataset HMDB Metabolites of Enzymes
Set type: metabolite
Association: protein-metabolite associations by manual literature curation
Measurement: association by literature curation

Genes (34):
- MOGAT1 (monoacylglycerol O-acyltransferase 1)
- CETP (cholesteryl ester transfer protein)
- CD36 (CD36 molecule (CD36 blood group))
- APOA5 (apolipoprotein A5)
- P4HB (prolyl 4-hydroxylase subunit beta)
- PNLIPRP2 (pancreatic lipase related protein 2 (gene/pseudogene))
- PLB1 (phospholipase B1)
- APOA1 (apolipoprotein A1)
- APOA4 (apolipoprotein A4)
- MOGAT3 (monoacylglycerol O-acyltransferase 3)
- LIPF (lipase F, gastric type)
- MGLL (monoglyceride lipase)
- LIPG (lipase G, endothelial type)
- CPT1B (carnitine palmitoyltransferase 1B)
- SLC27A1 (solute carrier family 27 member 1)
- MTTP (microsomal triglyceride transfer protein)
- PNLIP (pancreatic lipase)
- CEL (carboxyl ester lipase)
- APOB (apolipoprotein B)
- DGAT1 (diacylglycerol O-acyltransferase 1)
- MOGAT2 (monoacylglycerol O-acyltransferase 2)
- LIPE (lipase E, hormone sensitive type)
- APOC3 (apolipoprotein C3)
- LPL (lipoprotein lipase)
- CPT2 (carnitine palmitoyltransferase 2)
- PNPLA3 (patatin like domain 3, 1-acylglycerol-3-phosphate O-acyltransferase)
- LIPC (lipase C, hepatic type)
- DGAT2 (diacylglycerol O-acyltransferase 2)
- PNLIPRP1 (pancreatic lipase related protein 1)
- LIPA (lipase A, lysosomal acid type)
- PNPLA4 (patatin like domain 4, phospholipase and triacylglycerol lipase)
- CPT1A (carnitine palmitoyltransferase 1A)
- APOE (apolipoprotein E)
- CES1 (carboxylesterase 1)

Set: TG(15:0/18:3(6Z,9Z,12Z)/22:5(7Z,10Z,13Z,16Z,19Z))
Link: http://www.hmdb.ca/metabolites/HMDB43450
